Regulon: DEAR2 binding targets
Species: Arabidopsis thaliana
Database: Plant Cistrome DAP-seq (O'Malley et al. 2016)
Family: AP2EREBP
Product: DREB and EAR motif protein 2
GEO sample: GSM1925072
Assay: DAP-seq on native, methylated leaf genomic DNA
Peaks: 3624
Target rule: peak summit from 1,000 bp upstream to 200 bp downstream of the gene start

Genes with a peak near their start (1310):
AT4G14320, AT4G23030, AT1G66870, WRKY26, AT1G05136, AT1G15830, OXA1, AT5G66810, AT4G08555, CIPK18, ATGRIP, AT5G55350, PGL34, GH9B8, RHL41, AT5G38670, AT3G43583, AT3G02740, AT4G16855, AT5G62060, AT4G13550, AT1G72120, AT3G30841, AT2G39415, AT5G66060,
UMAMIT43-psi, EXPA12, AT3G06150, AT2G21690, AT2G30560, AT1G73750, VLN3, AT5G62580, AT5G47660, AT3G50140, PDE331, AT1G13370, TFIIIA, AT1G31150, AT3G07470, FZL, CYP96A5, BSK9, XID, OGG1, AT2G24410, AT2G05590, AT4G30100, CLPP6, AT1G01940,
AT3G22121, CINV1, AT3G01705, AT5G54210, AT1G10747, AT3G02640, QUA1, AHG1, LTI30, AT2G38030, E2F3, AT2G36970, AT5G17070, AT2G46290, AT2G04090, AT2G33000, RTNLB13, DPA4, AT2G01023, AT3G24530, AT5G39410, AT2G43150, AT3G01620, AT5G02615, AT3G01720,
AT5G18850, HSFA3, AT2G01720, SGT1B, RIBA2, AT1G77830, GOS12, AGP18, AT4G20080, AT2G01010, FRS6, PRA1.E, MYB5, AT4G11870, AT2G15695, AT4G30040, ABCG5, AT1G48750, AT5G67411, AT3G11591, AT3G03270, AT4G29390, AT5G02870, AT3G19920, AT5G65880,
RSW10, AT2G22900, CLH2, AT3G08670, AT5G58530, AT4G32390, AT5G11000, OPR1, MTO1, AT1G23560, GTE7, AT2G01790, AT2G41178, RAS1, NATA1, NUDT2, GRX480, PPa4, AT3G24860, SNRK2.1, AT1G62790, AT3G54360, MAML-4, AT1G16520, AT2G38730,
EXO84B, AT1G70650, CLE43, AT5G11610, AT4G39952, MAP2A, AT4G01270, MED22B, AT2G20920, UDG4, AT5G37480, BT3, AT1G36150, AT3G07480, PAO3, AT2G37310, RIE1, FBS1, AT1G56080, POM1, NEK1, sks5, AT1G78280, AT3G18880, AT4G14096,
PYL7, AFH1, AT4G31470, HDA9, NBP35, BARD1, COB, MEE50, NUDT6, AT3G28140, PDC3, AT4G29400, AT2G33655, AT5G63370, AT3G50790, AT1G68340, bZIP16, MRPL11, AT1G77840, AT3G09440, AT4G28140, MYB12, UGT78D3, PRA1.G1, RPE,
AT4G19410, AT5G11980, CAK4, ADS2, AT4G22580, RPL4, AT2G17442, AT3G55680, MEE48, ROC3, LSF1, AT1G02550, AT5G15820, AT1G11380, ERF11, AT3G56260, AT3G26130, AT4G23540, AT3G49830, AT1G02070, CKB1, AT1G56540, AT2G41610, AT1G71950, AT4G22350,
AT4G10130, AT4G34310, AT5G37130, AT1G28685, WRKY8, SCAMP2, AT3G61200, AT4G16970, AT5G67455, EMB1789, RHD3, AT1G75710, AT3G18362, AT4G14290, FAP3, MIR168b, AT3G01930, UGT85A5, AXS2, AT2G45161, HVA22K, AT2G40233, Tic20-I, AT3G54366, ABCI21,
HL, AT1G15150, AT1G72240, COR47, TERT, AT1G26160, PFK5, AT1G50270, LEW3, AT5G24570, AT5G63820, AT2G21700, DEAR3, FTRA1, AT3G06160, AT4G12290, AT1G21790, AT1G60230, HSF1, AT5G41450, SOL1, AT3G57540, AT2G23390, AT5G21020, ARIA,
AT4G37660, TBL23, AT1G22830, SWEET9, NAGK, AT4G04221, AT1G19980, AT2G33300, TRZ1, MRLK, AT2G37320, AT5G17830, AT5G47550, TRXF1, AT2G47850, AT1G62422, NRAMP2, FLA15, ACO1, PAD2, AT1G11125, AIRP2, AT1G77880, AT3G02645, AT2G14255,
AT2G32220, AT1G65070, AT3G44140, GC1, AT5G24165, AT1G11560, AT3G07340, AT4G31480, AT1G04684, AT5G66053, AT1G02710, AT4G15830, AT2G01422, AT3G10986, AT3G25990, AT5G06750, AT1G14590, AT3G17130, AT3G60980, AT3G10526, PI-4KBETA2, PTR1, AT2G37580, AT5G20580, MUR1,
AT1G08210, FRI, AT3G47840, AT2G46535, CIL, ARI8, GH9B18, AT4G12240, AT3G15180, AT1G79660, SWI3C, AT4G02370, AT3G12350, AT2G47610, AT3G14480, PME38, AT1G78070, GolS3, AT5G15060, MIS12, PRF5, AT4G22360, AT3G25060, CDC48C, AT2G47960,
PIP1;4, AT3G50650, AT1G19970, CBL3, AT1G20270, AT2G40116, AT1G36095, RACK1C_AT, AT3G57980, NP3, IQD3, PDF1.5, AT1G76185, AT3G13840, AT1G26660, CRK42, AT4G09560, AT1G68568, MEI1, ATXR6, PRHA, AT1G19960, CNGC15, AP4.3A, AT1G30730,
AT2G40600, AT1G61575, AT5G63410, AT5G14450, RKL1, AT1G04910, AT2G41600, AT1G16680, MGT4, AT2G21480, AT1G72170, LSU3, AT1G56085, AT3G12420, TPR3, WRKY58, AT2G25130, ATRER1C1, TBL2, AT2G33550, AT2G44640, AT5G15750, MAPKKK14, NAP7, MAK10,
AT2G05812, AT4G14530, AT5G45700, AT5G01740, AGF1, PSAD-2, AT4G13860, AT1G08870, AT1G31720, AT3G45770, ROPGEF11, AT2G36090, AT1G65950, AT3G55870, NG1, AT4G18030, CAT5, NodGS, CCP2, AT5G02450, AT3G19370, AT4G16240, AT3G09980, AT5G10340, TAF12,
AT3G42150, SARA1A, AT1G26650, GSA1, FHIT, AT1G13390, AT1G34315, AT2G42320, AT2G37370, ACD1-LIKE, AT2G42520, AT3G18250, AT1G67920, PDIL5-1, SSR16, RBL3, NHL1, EMB1674, OFP12, OPR2, AT1G75000, AT5G14440, AT3G01060, ABCG19, SK13,
AT1G71530, AT5G49110, AT1G27135, AT2G34300, AT4G20840, GSTU6, AT3G26110, AT4G24170, AT2G04280, AT1G62333, AT4G10140, AT1G34580, AT1G79030, CSTF77, AT1G04200, AT1G27210, AT2G38870, AT3G08810, SPPL5, AT1G69080, AT1G08845, AT3G56270, XT1, AT3G48810, ERD3,
AT3G23300, ABCG34, NIA1, AGP7, AT1G04930, TAP38, AT1G62010, AT2G34970, YUC7, Fes1C, AT3G13500, FUT8, AT2G46120, AT5G12100, PTAC13, PP2-A1, PETE1, GAD2, AT1G49140, AT1G76880, AT1G50450, RALFL24, EMB3143, ADT1, AT1G73020,
SHV2, AT3G09410, AT3G52105, AT1G78850, AT3G22180, AT1G05860, AT4G20210, AT1G66235, AT3G52860, XXT4, AT3G15520, AT5G48790, XTH8, AT3G05570, AT2G23348, AT1G64450, EMB2795, KUF1, AT3G13594, MYB120, AT2G13660, RLK, CDPK1, AT5G01670, EML3,
AT1G22410, PHS1, AT4G02420, VAB1, GDPD4, AT5G11230, AT5G05550, AT1G29290, AT3G12345, AT4G36010, FRS2, MORF3, AT4G11876, AT4G34272, MES6, ADK1, AT3G13700, SCO3, AT3G55350, AT2G35920, AT2G38365, cycp3;1, AT4G14090, AT3G01630, AT1G04945,
AT1G02540, AT4G14300, EXPB3, PRA1.B1, AT5G40540, AT5G35698, AT5G27370, AT5G61412, IP5PII, AT5G10130, AT1G02960, AT4G26040, XT2, AT1G01930, AT5G23520, AT3G24600, AT3G01210, AT2G08986, AT5G65860, DHAR3, SRS2, AT1G33600, AT4G01410, AT1G24290, AT5G25400,
PGPS2, ABR1, AT3G07910, MEF20, MYB97, WIP3, AT5G48760, VHA-A3, NEK3, AT5G13030, RECQ4A, AT4G38401, AT4G33660, PRA1.B4, AT5G19025, PRP4, AT3G10439, AT3G18870, FOLT1, AT5G11720, TCP8, DEAR2, sks3, STN8, AT3G50682,
PAR1, AT5G15070, PYL11, UBP7, AT2G04190, AT3G18535, EMB3135, AT3G26930, AT1G06148, AT3G21215, AT5G67020, COX17, AT4G35720, NIMIN-2, AT3G27420, AT5G60460, AT2G23118, AT3G60805, BGLU7, NDL3, AT3G30460, AT5G56140, AT4G38552, AT5G16810, CYP94D1,
AT1G29470, AT3G29300, CYP71B10, AT2G33690, RDUF2, AT4G10030, AT5G14860, AT1G01810, AT5G38730, AT5G40310, AT1G08710, AT5G53260, SPHK2, AT2G27750, KEA4, AT3G45880, AT3G04040, AT4G38260, ATG8C, AT2G43140, MTHFR2, AT5G57310, ACR7, NF-YB3, AT3G15780,
SCL28, AT3G17640, AMR1, AT4G31830, GT18, ALKBH2, AT1G15825, AT1G52342, AT5G27980, AT2G32415, AT5G46600, AT5G11840, AT5G55505, ABO5, SHN2, GIK, AT3G27120, CESA5, PREP2, AT1G19500, AT3G50925, NAC067, XW6, AT2G45780, AT3G03890,
CYP81D4, AT5G46874, AT4G29735, Tic20-II, AT3G54363, AT1G04670, AT2G13960, AT1G19110, AT3G07120, AT3G07115, AT2G16990, BSK7, AT1G55630, emb2742, AT2G31940, PLA-I{beta]2, GDU6, RAD23A, ENODL16, TOP3A, AT3G49230, CPB, MYB56, NTT, AT3G60730,
FAF2, ROF1, CYP709B2, PFK2, AT5G04170, AT5G53070, AT3G42148, AT4G37895, AT5G14011, AT4G29640, AT2G21130, AT4G38810, AT4G28410, AT2G22270, AT2G40400, AT4G15840, AT4G09580, AT5G22760, AT3G51220, NTRA, AT1G78780, AT4G39810, AT3G04525, FRS8, AT4G14100,
BUBR1, AT2G38025, AT1G25400, NPX1, DHS1, AT1G06640, AT2G35540, CNGC10, CKS, AT4G12650, NKS1, TT5, TRM25, USP, AT5G10700, PDIL1-5, GAUT1, AT2G39020, VPS46.2, AT3G14890, AT2G21187, AT1G18680, AT4G31430, ELC, MUR3,
MLO5, AT1G29270, TIM13, PLP3a, ORP1C, AT3G13880, GDU4, AT1G14780, BBX21, SLK1, AT4G17453, AT4G36580, AT4G05270, RAD23B, EMB2219, AT1G78040, AT1G78560, AT5G16860, AT4G22530, XXT5, AT5G35960, AT1G71370, AT1G51410, AT3G04650, AT3G13175,
AT3G22620, CK1, AT1G21670, VTE5, HVA22D, AT5G64320, AT1G21680, AT1G27880, PSAT1, AT3G52285, AT4G39838, AT1G76970, CEV1, SOX, TLP7, AT3G48120, AT4G28405, AT1G72175, CYP71A19, ICK1, AT3G60897, AT1G62330, AT5G21080, AT3G10680, AT3G20390,
PDCB1, AT3G60810, AT2G19630, AT1G30800, AT3G10810, AT3G09310, BZIP25, Cpn60alpha2, XIB, CRK32, AT5G64572, AT3G09585, AT5G04160, AT4G20220, AT5G58100, AT3G28430, AT3G57470, AT4G20030, Phox1, CER9, RHA1, AT3G05130, AT1G10865, AT5G35830, AT5G54720,
AT4G34415, AMT1;3, AT5G25800, TEX1, AT1G75860, AT3G28330, AT1G13820, AT5G11900, AT3G57780, BOR5, AT3G19630, AT1G26640, STR16, ZWI, AT2G17930, AT4G27720, PEX13, AT1G12064, NANA, AT2G25760, CYP706A1, AT1G02965, RR10, PTAC3, AT1G25320,
AT3G01360, PUB45, AT1G55000, AT4G33060, AT1G77680, ATZW10, AT4G15120, TBL41, AT3G50270, P58IPK, CSD2, LPP2, AT4G30097, AT1G50920, LTI78, AT2G41231, OPT4, AT2G41225, EULS3, AT5G58000, U2.2, RSR4, DIC3, RWA2, AT4G13130,
PRA1.B2, ETP1, AT3G01920, AT3G06040, AT5G58020, AT1G62490, AT1G06330, AT3G26115, LSU1, LEA14, GLIP6, ERD10, CESA1, AT3G26950, TCP17, AT4G10270, AT1G07901, GH9B5, AT1G33250, AT1G01471, TBL43, AT4G09649, AT1G68270, AT1G07030, KEA2,
EXLA2, HPR3, AT2G44630, AT3G61010, AT3G54625, AT1G75870, AT4G21890, AT2G24560, GLDH, AT1G11640, AT1G14680, AT2G19410, AT1G06002, AT3G53600, AT3G56120, AT3G24840, NAC089, AT5G24460, AT3G17920, AT3G03920, AT5G57300, AT4G16980, ABCB9, AT3G10060, AT5G40620,
AT1G06880, EIF2, AMK2, WIH1, AT1G08165, AT5G39940, UNE2, SUVR4, AT4G22380, LRL3, AT2G37585, AT5G45910, AT5G10710, PERK15, PRS3, SCL8, AT5G18590, AT5G49370, STV1, AT3G57570, AT2G42170, AT4G17718, AT4G14330, AT2G46200, AHP5,
AT3G25805, AT1G15140, AT2G47844, AT3G59052, ckl4, MCT2, AT2G43550, APE1, SQE6, AT4G07950, PRA1.F4, GATL5, IQD16, AT2G43580, MSR1, SUS2, DEG14, CRR21, AT5G01910, AT3G09430, AT3G14870, AT1G27050, CRF8, HKL3, NAC060,
AT3G01850, AT4G39580, PDV1, AT3G09860, AT3G09630, SUT2, AT2G42270, AT4G03610, AT1G74370, SIP4, AT3G18310, MSR2, AT2G46520, AT5G41590, RGF6, AT4G36510, LINC2, AT4G34412, GALS1, AT2G41760, ATGSTF13, AT4G12005, GATA11, AT4G05460, AT1G55160,
EYE, AT1G60380, AT2G40200, AT1G32290, AT5G21090, AT5G52970, ENODL14, NF-YC1, AtIPCS3, ELF7, PTP1, RCAR1, AT3G54510, PAPS3, AT2G01680, HAP6, PSB27, AT5G28040, HD1, OMR1, ALMT9, AT5G08390, AT4G30780, PERK14, MPK20,
AT3G41762, RHA3A, MKK5, AT5G55508, AT1G69070, AT3G15480, AT2G36130, AT4G39795, BETA-VPE, AT3G02790, AT4G13990, BON2, XLG2, NRS/ER, PMM, AT1G65230, CRF7, NCRK, AT1G15810, TLP2, AT3G53170, AFH14, WEE1, AT4G21140, AT3G27025,
AT3G48550, AT5G51900, SEC15A, AT4G38140, SERAT1;1, AT5G20225, AT1G02370, DGR2, SVR1, AT3G42660, AT5G15581, MSL3, AT4G17180, AT5G16210, AT5G05240, EMB2730, AT2G13440, AT5G63690, sks15, WAG1, PIP1A, AT3G48800, AT4G19830, AT3G22600, APL,
AT1G23300, AT5G20160, UVI4, AT2G41710, AT4G07965, AT5G25640, AT3G19274, MIR777, TLP-3, CPK4, AT4G24231, AT1G69900, AT4G37280, AT4G12600, AT2G32070, PHOT2, UCC3, AT1G27990, MORF1, TAF15b, AT1G19310, AT5G38820, TPR2, AT4G10390, GLCAK,
AT1G31240, HXK2, AT5G52552, RAB18, FLA16, AT1G72530, AT1G50910, AT1G11785, AT5G56940, AT5G11770, AT1G01350, CPK16, AT1G66540, AT5G43410, ATG8E, ILP1, ASA2, AT3G25210, AT3G17400, AT5G24340, U60.2F, AT1G55040, AT1G76020, AT1G24600, ZF3,
CXIP4, AT3G19500, AT5G03030, PAP21, U2AF35B, AT4G02820, SIR, AT3G10440, RAD9, AT2G25697, AT4G21740, AT4G29360, SUN2, AT3G02900, AT1G13350, ATL43, AT5G60680, GH3.1, AT3G44950, AGD6, LHCB6, CYP94D2, AT3G54630, CSI1, AT4G16490,
AT1G71410, AT2G10602, AT1G03520, AT5G01881, LRS1, AT5G01170, BGAL3, AT4G17760, EMB2771, SYP61, AT2G17940, GulLO1, AT1G07500, AT4G25660, AT1G67360, RLK902, AT1G24577, AT3G06320, AT4G17260, AT5G05180, AT5G54970, ASHR2, TPPI, AT5G50020, AT1G13930,
MTO3, AT5G25750, AT1G01230, GAUT15, AT1G48590, AT1G55365, AT1G71180, AT3G27416, OVA5, ATB' GAMMA, FBP7, AT5G38720, NAGS1, OTP43, AT1G08890, AGL14, AT4G31420, FRS4, ETFBETA, AT3G21755, WOX13, AT1G07310, QWRF9, AT1G52860, AT5G42635,
FU, AT1G11850, AT5G49138, ATCHX8, AT4G31460, AT1G54050, AT1G47497, AT4G36105, AT3G48460, AT3G29644, AT3G18360, AT5G63350, ASF1B, AT1G70150, AT5G47090, AT5G55855, AT1G53010, AT1G71850, AT4G13720, AT5G14850, ATPD, AT3G50651, AT1G23410, AT1G64500, PPOX,
AT4G21926, GH9A1, AT1G11930, CYP718, OEP7, AT5G50830, AT3G25580, AT2G40760, AT5G06865, RKP, SDH4, AT5G60990, AT2G02061, AT3G26610, AT4G13110, AT5G66840, AT1G72110, NHL3, ACA4, AT3G45965, AT4G38410, AT1G80060, AT3G21781, FBW2, AT4G12890,
AT3G62710, AT4G34090, HB26, ENODL19, CCD7, MGT7, ABCB1, AT4G34480, ABCG12, CAC3, AT3G19990, AT5G06755, RHM1, NDF5, ROS3, CESA2, AT1G11550, PAP25, AT1G11540, ATS, AT1G65080, HVA22E, NAR1, AT5G62200, CYCB2;4,
PLP3b, AT3G61420, GPP1, AT2G43490, UPL2, AT4G04223, AT5G65300, AT3G28321, AKRP, COL4, AT2G01480, AT5G51440, AT2G37980, AT5G03660, HAC5, AT5G52550, AT2G21180, AT5G64480, AT5G23920, AT1G33265, AT4G01400, AT4G33355, AT3G15251, AT4G03460, AT3G15240,
EBS3, AT4G23500, SPA2, AT1G20280, GATA6, CPK15, AT4G30150, AGP17, AGO10, AT4G29000, AT5G23430, RAD52-2, AT5G01970, AT1G54520, TOR, AT3G01860, AT3G22070, AT3G04270, AT4G38560, PRMT11, AT4G38405, AT1G21540, AT4G11270, LKP2, LBD11,
AT1G52510, ATMAP4K ALPHA1, emb2411, AT5G44230, ABA2, AT2G29520, ENODL17, AT5G45920, AT1G29720, AT5G61140
